Organism: Homo sapiens
Source: DSigDB
Evidence: PubChem bioassay activity

Targets (2):
- ESR1 (estrogen receptor 1): Potency 21.1317 uM
- NR0B1 (nuclear receptor subfamily 0 group B member 1)

Compound: folic acid
